SOX10 (SRY-box transcription factor 10)
Homo sapiens, ChEA3 tissue library, lung

Content: genes co-expressed with the factor in samples of this tissue

Co-expressed genes (300):
PRR27 NPY1R PPP1R1B SPTSSB OXGR1 AQP5 FOXC1 PRLR PRELID3BP4 CLDN10 EPHB3 GLP1R CALML5 FDCSP RP11-276H19.4 FAM3D OR7E156P ROPN1B CLPSL1 CREB3L4 SOX8 ROPN1 VTCN1 TDRD5 KRTAP21-1
KCNN4 GRHL1 SFRP1 SLC5A8 HOXC12 PPP1R1A TTYH1 BARX2 NDRG2 OTX1 CD24 ERBB3 ELF5 GLYR1 BNIP3P33 ALDH9A1 EHF CES5AP1 LMO4 OR7E140P KRT33A SLC4A11 MELTF UBN1 C6orf141
SLC12A2 CD164 RGL2 DSP KCNS1 ELAPOR1 GABRR1 PROM1 DTNB PADI2 DSC2 VSIG10L AP000344.4 DDR1 SLC14A1 NET1 HOXC13 PHB1P4 PALMD OR7E149P KRT23 GSTA3 CHRM3 CRISPLD1 BASP1P1
SPDEF ATP6V0A4 DZIP1 CRACR2B PAIP1 IL17RC OR7E110P TMEM123 NPY5R ODAM OR2B8 FAIM2 RP11-666A20.3 TLX1 ALDH3B2 ZPLD1 PPM1L AP000350.8 ATL2 SLC5A1 OR7E115P MIA MTMR12 ARFGAP3 CSN2
LHFPL1 COL9A3 OR7E155P IL17RD CILK1 ITGA6 CEACAM1 PABPC1L2B CHRM1 PERP HEBP2 EPCAM VANGL2 BEND7 ZNF679 IL17RE RTN4RL1 SELENOV ATP1A1 RASGEF1C QPCT GALNT13 OGFRL1 NECTIN4 NMRAL1
CMTR1 SMTNL2 S100A1 PIAS3 PDCD4 ZIC1 PLEKHB1 COMMD2 GMDS FZD7 S100B SIRAL2 ZIC4 SYT7 KRTAP5-10 RP11-574M7.2 CLSTN1 SERTAD4 EIF2A RP11-640I15.2 HOXC11 HIP1R GNAS SOX13 GDPD5
PRKD3 HMGB3P24 RPS29P2 GJB6 RP11-674E16.1 AC254560.1 MANSC1 PTH2R VPS52 TOMM20 PTK7 SLC26A2 ATF6B DDAH2 RXRB WWP2 RP11-439I14.1 ITGA9 TRIL SERP1 PPY2P TMTC4 EHMT2 MIA-RAB4B DNAJA3
AMOT EPHA7 CCDC160 PRSS8 RP11-459D22.1 PABPC1 ETV6 KB-1269D1.8 CLDN8 MBOAT1 KCNK5 ROGDI KRT6B RAVER2 GNG7 ELOCP28 RP11-295D4.7 OR13E1P MIMS2 MPZL1 TRAF4 EPHB4 OR7E136P ZKSCAN1 ANKRD18EP
TMEM8B ATAT1 OR5G3 ALDH5A1 CT83 CHD3 RGS7BP CARMIL1 AJAP1 ST8SIA2 SMARCD2 ST3GAL4 ARMCX2 SH3BP4 TMPRSS5 MNMIP1 RP1-152L7.5 DNER REPS1 PACSIN1 BMI1 PCDHB10 C6orf89 AC024937.6 CTD-3116E22.6
RPS6 AC019185.2 DSCR8 ARHGEF37 OBP2B PATZ1 MMUT SHISA3 PSME4 CPAMD8 HRCT1 TMEM132A RP11-258C19.4 KCNAB1 LMBRD1 ZKSCAN8 AZGP1P1 DEPTOR UTP20 STK38L SOSTDC1 PDE9A RP11-803B1.2 BAG6 SMAP1
RP11-347H15.2 HMGCS1 PRP4K PHF10 BCL11A AC072052.7 RPL12P25 TFAP2C PDIA2 PTTG1IP CTD-2046J7.1 RP11-488L18.6 SVOPL WAC RAB3D ACSS3 PPL MSH5-SAPCD1 NFIX DHTKD1 ERVV-1 PLXNB3 AUTS2 PLCH1 GSTA4
ARFGEF3 B3GALNT1 UBXN4 RPS10 OSBPL1A CHDH AL137860.1 TBC1D4 RPS7 ZG16B SLC39A7 C21orf140 MTCH1 CTNNB1 AC004004.2 AMIGO1 BRPF3 CD46 RP13-324D24.1 KANK1 SPACA4 VSTM5 GBA2 ASPNAT ZNF704
